# bullous congenital ichthyosiform erythroderma

Organism: Danio rerio
Source: Alliance of Genome Resources disease annotations
Evidence codes: IEA electronic annotation

An ichthyosis characterized by congenital erythema and widespread skin blistering, blisters develop into gray hyperkeratoses with a lichenified appearance, and that has material basis in heterozygous mutation in the KRT2 gene on chromosome 12q13.

Associated genes (3):
- krt8 (keratin 8): implicated via orthology, IEA based on KRT2 (Hsa), Krt2 (Mmu)
- krt5 (keratin 5): implicated via orthology, IEA based on KRT2 (Hsa), Krt2 (Mmu)
- zgc:158846 (zgc:158846): implicated via orthology, IEA based on KRT2 (Hsa), Krt2 (Mmu)

Identifier: DOID:0060877
Synonyms: bullous type ichthyosis; bullous type ichthyosis of Siemens; bullous type of ichthyosis; IBS; ichthyosis bullosa of Siemens; Siemens ichthyosis bullosa
Parent terms: is a autosomal dominant disease; is a ichthyosis; is a Genetic Skin Diseases
